Organism: Xenopus tropicalis
Source: Gene Ontology annotations
Aspect: molecular function
Evidence codes: IBA biological aspect of ancestor; IEA electronic annotation

Genes annotated directly (1):
- gnpnat1 (glucosamine-phosphate N-acetyltransferase 1): enables, IEA; IBA

GO term: glucosamine 6-phosphate N-acetyltransferase activity
Catalysis of the reaction: D-glucosamine 6-phosphate + acetyl-CoA = N-acetyl-D-glucosamine 6-phosphate + CoA + H+.
Identifier: GO:0004343
Synonyms: glucosamine-phosphate N-acetyltransferase activity
Parent terms: is a N-acetyltransferase activity
